Organism: Homo sapiens
Source: DIANA-TarBase v9 (part 1 of 2)

Targets supported by CLASH, HITS-CLIP (1):
- TTC21B (tetratricopeptide repeat domain 21B)

Targets supported by CLASH, PAR-CLIP (1):
SSR1

Targets supported by Chimeric fragments (5):
ORMDL3 CELF2 NAA15 ZNF227 FAM171B

Targets supported by Chimeric fragments, HITS-CLIP (3):
SCRN3, MFAP3, EMC7

Targets supported by Chimeric fragments, PAR-CLIP, qCLASH (1):
FGF2

Targets supported by HITS-CLIP (2783):
VTA1, ZFAND5, PTGFRN, FRMD4A, UFL1, ACSL5, KPNA5, ATP9A, NR4A1, SCO1, EIF2B1, FGF9, TMCO6, USP25, ZNF654, CRTC3, FZD7, ARHGAP17, TMTC3, LARP1, UGT8, THOC5, ZMYM2, JUND, CNTNAP5,
PCGF5, SNTB2, SLC39A9, GOPC, MPV17, CNOT1, PAK2, SREBF2, BRD10, XRCC5, SPRY1, EMSY, GPNMB, MINAR1, RIMBP2, TANK, BSN, KCNT1, CCND2, RBM6, TMEM151A, ADAM22, CFAP97, PTPN21, GRM5,
ESRRA, CALM1, ZNF277, WDR20, CMAS, PUS7, ANKRD26, FSD1, PPIH, ARHGAP5, AP1AR, PPP1R12C, PTGES3, SEMA3G, ABCD4, BCL2L2, VWA8, ITSN1, DNAJB5, BUD31, LAMP5, MTMR4, SLC20A2, EXTL3, BBC3,
ITM2B, KCNQ5, GABRA1, AIG1, TOMM70, ZFP36L2, KAT14, VPS13A, CBX6, EEF1G, NISCH, ENSG00000285505, GSKIP, DNAAF9, GAD2, UBR7, PLEC, TPP2, ZBTB12, USP47, ESCO1, KAT7, H6PD, ST13, TRIM65,
IFNGR1, CORO7-PAM16, TBC1D3I, NUP98, PTPRK, PREPL, ENSG00000264058, MTUS1, SEPTIN2, PKN2, KCNC2, MYO5B, SACK1B, MRPS27, SETX, HCFC2, GREB1, AFTPH, PCNP, ASB2, SLC27A4, TAF8, PTP4A1, RNF41, HMGCS1,
PIGT, DLD, RNF19A, COL25A1, ATP6V1D, LYNX1, NOSIP, TRNT1, ARHGEF12, DOCK1, PREX1, COL5A1, ARHGAP23, SLC50A1, SATB2, PLN, POLE, CSE1L, TRPC4AP, BTAF1, BCAS3, ABI1, HADHA, PLAGL2, EXOSC10,
CD14, METTL1, TANC1, MAP3K10, ENSG00000267618, DHX37, AP1S2, PITRM1, CPEB3, RNF103, KCNQ3, SNX14, RAPGEF5, ENPP2, TMEM101, ANXA5, PHACTR2, SRSF10, SIK2, RDH14, UBE2E2, ENSG00000254553, PPP4R3B, ZMYM5, UGP2,
PLCE1, SSH1, CCDC117, HNRNPC, PLD5P1, ACO1, ZCCHC17, CSNK2A3, SPECC1L, GNG3, DYRK2, PTPRR, ARPC2, ANKRD40, TTK, GDF11, IGF2R, VRK2, CAB39L, GTF3C4, NAPRT, AKAP12, PRSS23, TMPRSS3, DHX57,
PAG1, XPO4, ANKFY1, NUP155, MED19, ERC1, RGS16, GZF1, RAB33B, GPR107, GSS, XPOT, MAD2L1BP, GATA3, AGO3, NPHP3-ACAD11, H4C8, LDAH, ZNF367, LYSMD3, HEATR1, CEMIP2, ATP10D, GPR158, TMEM222,
SCN1A, MFN1, EXT2, ELF4, PTPRA, SLC8A2, HDAC4, UBR4, CAMK2B, CABLES1, RBM47, ARAF, GET1, TDRD7, ABHD3, ZBTB1, PPP2R5E, PIGS, MCPH1, SLC6A13, PPP2R5C, PIK3R3, INTS3, ADAMTS12, E2F2,
MAPK7, TMEM65, FAR2, RSL1D1, PODXL, ELK3, ROBO1, ZBED11, ZBTB8A, NFASC, PSIP1, RAD50, LURAP1L, RASD2, BCAS2, PTGS1, EP400, ZNF638, ZNF41, TOE1, GDI1, MNS1, EBAG9, STX2, RAB39B,
SLC12A2, RIMKLA, ARIH1, UBR5, CCDC50, ENSG00000255872, STRN4, DENND4C, DNAJC5, SNURF, PAM16, FILIP1L, NUCB2, H2BC7, ZDHHC8, SPON1, CBX8, DMXL1, TAFA1, LRP6, SCN8A, KCNMA1, USP8, KLHL29, LYST,
TMEM43, STRN, QRICH1, GAS2L1, SLC9A7, UST, RYBP, LIN9, ST7, SIRT3, ACSS1, MSANTD7, GNAI3, ACAD9, DIAPH3, DYNC1LI1, RNMT, TFCP2, POLR3B, TMEM59L, MTMR3, TGFBR3, IQCJ-SCHIP1, H2BC6, NAB1,
CHST5, LANCL1, THADA, NEK7, ANKHD1, RBM12, ZFPM1, GABPB1, GAB2, LIFR, MAPKBP1, TMEM131, STARD4, ARFGEF3, B4GAT1, AKAP13, SEPHS1, CNNM4, ARHGAP39, PTH1R, ALKBH8, SMCHD1, SELENOP, RSBN1, KTN1,
ATN1, GIT2, SIK3, DDX18, SARM1, ATP5F1A, BIVM, WDR19, CYFIP2, EDEM1, DGKZ, ENSG00000289763, NOC2L, TNRC6C, KBTBD11-OT1, TADA2B, LGI1, BCR, PANK3, SNX6, STX1B, PRRC2B, FOXO3, POLQ, PATZ1,
WDTC1, CYSLTR2, IL1RAPL2, SNX4, PIP5K1B, DOCK9, SLC38A9, POFUT1, SYNPO2, DCP1A, STK10, ST3GAL2, ROCK1, FAM222B, ITPKB, EGLN1, GUCY1A2, TMLHE, CDC42BPA, EPHA4, HERC2, SMARCA2, ADD3, FRMD5, RUVBL1,
PRR12, SNX13, RPS19, SMARCA1, CREBRF, PRDX1, CD163L1, POMT1, CARMIL2, EFS, MED25, CPLX2, NEMF, ZFAT, CS, TMTC4, SIKE1, PDIA3, EMB, ZDHHC21, TIPE3, CTBP1, PSEN2, ARPP21, RPP25,
TBL1X, TTN, CLASP2, GNG4, GRIK1, BTG1, MED28, MYCBP2, BICD1, SUSD4, NRAP, IPMK, STK24, GNB4, POGZ, PRICKLE2, CFAP44, CAPN7, LRP1B, ST8SIA4, SLC2A4RG, NANP, PDLIM7, KIF2A, ZNF10,
PKD2, ZMYND8, ZNF500, ANKRD33B, AKAP6, COPS6, ZNF699, CAMKK2, SPECC1, CUX1, SACM1L, CLIP2, FGF13, CA2, SMARCA5, STAT5B, DNPEP, CLPX, TATDN2, OS9, TCEAL9, AKAP9, MKKS, EEIG2, POLR3C,
NSUN6, RAD17, JAKMIP2, BZW2, ABCD2, NUP205, FILIP1, NMT2, GAPDH, NUP50, ARFGEF2, RFXAP, GNAI2, LYRM2, SETD1B, DSG2, OTUD7B, ZNF681, TTC23, N4BP2, CTNND2, H2BC9, FAM50A, PRKG1, RANBP10,
RSF1, GPC4, ENSG00000260272, CDC40, MAGEL2, DIP2C, ARHGAP29, MGAT3, DDX10, AP2A2, RPL31, CPSF1, RBKS, HSPA2, PPIP5K2, SH3GL1, SMCR8, LRBA, THOC2, CRACDL, XPR1, DCAF5, LRRC37A3, ENSG00000259164, PYCR2,
UTP6, FOXJ2, GPR137C, ANKRD10, PMPCB, DIP2A, EIF5AL1, CARM1, PPM1A, ITGAV, DLG1, PSMC6, NOP53, KMT2A, ENSG00000290149, MARS1, ENSG00000256566, ZNF317, STK26, MKLN1, APOC2, GTPBP10, SCOC, MRPS21, THBS1,
PLEKHF1, CRKL, SP100, PICALM, TEX9, C3orf70, NAV3, PLAT, CNTN4, TUBGCP6, UBAP1, CYP46A1, CNOT7, COX7A2L, SNUPN, ADAMTS14, COPA, CAMSAP1, RBM4, PDGFC, RARS1, MIS18BP1, RAB11FIP4, CIC, G2E3,
DHX58, CLPTM1, CDK8, ACP3, BIVM-ERCC5, HSPA9, PADI2, EZH2, CLOCK, DNAJC2, PRR14L, TJP1, MT-CO1, PYGB, GEN1, ANKH, NMRAL1, GPR173, PPL, RTCB, ABCB7, ARHGEF7, PTPDC1, BRD8, RABEP1,
EHMT2, CYLD, SCG3, WDR48, MCM5, SRSF4, TUBB, AKR1A1, MARS2, GGNBP2, LRRTM3, IFT172, ARCN1, DHX8, RALBP1, ZNF142, TOPORS, ARMC8, FLVCR1, CNOT6L, FASTKD2, ANGPT2, NAPEPLD, PTK7, PRELID1,
PHF6, MTMR1, LMNA, CAPN5, APBA2, DNAJC11, PTPN11, KCNJ8, VPS35, ERI2, NRXN3, NLGN1, MLLT6, UNC119, MMP16, PFDN6, NUDT9, UBE4A, SFRP2, UNC5B, PPP4R4, SHISAL1, SYS1-DBNDD2, SEC14L1, ATP6V0A1,
MITF, KANSL1, H1-4, CETN2, PCF11, NARF, NLGN4X, ADCY6, YWHAG, OTUD6B, WDHD1, YWHAZ, SPOCK1, ATL1, SLIT2, SIPA1L3, AP1G1, RRP36, MFAP1, CNOT2, CACNB1, GRSF1, HOOK1, TCOF1, NPAT,
ITFG1, RBM5, MAP2K7, RPL8, H2BC11, CRYBG3, KLHL21, MAP3K5, PDIA6, EIF5A2, SPIN4, CCDC80, ABTB3, PNMA3, EPB41, BLTP2, C1QL1, TADA2A, TUT7, INF2, HNRNPUL1, PPARG, SNX30, HEXA, GRIA1,
EIF1AD, DUS4L-BCAP29, CEP128, SLAIN1, ABCB1, PPP2R2A, MRFAP1, GNAO1, TBC1D31, C1orf159, SBF2, RPL19, PI4KA, PTPRT, GABRB3, NUDT11, TPR, SERPINE1, ENSG00000289690, ACTR3, LINGO2, ZMIZ2, LENG9, H2BC4, KSR1,
ADNP, CPNE5, ACER2, PDK1, MAFG, NIPBL, KHSRP, PRDM10, DHDDS, NHSL2, HJURP, PCNT, ENSG00000285404, TXLNG, EXOC6B, ZZEF1, ZSCAN5A, TRIM8, ABHD11, CHAF1A, SNX7, HMGXB4, TPM3, KLHL13, AFF1,
STXBP5L, TCF12, PDCD4, CABLES2, SACS, SGMS2, TTC17, PLXNA4, TNPO3, SERPINI1, SLTM, CDH20, TFAP2E, GINS1, SLC1A2, YPEL5, RIMS2, CSGALNACT2, XYLT2, PRKAB2, FIP1L1, CAP1, RGS17, CAPRIN1, AFAP1L1,
SASH1, DHX29, APC, CCNF, CC2D2A, HYCC2, PLEKHH1, CD209, PLCG2, APPBP2, RGL1, ZNF410, RNF31, EID2B, NUDT3, ZW10, GNB5, MYO5A, DNAJC8, CSNK1G3, ACAP2, ABCF2, SMYD4, TSPAN5, AP2B1,
AURKA, ENSG00000268533, SLF1, SCRT1, ARB2A, ARPC5L, LANCL2, ILRUN, REXO2, KPNA3, TMEM9B, MED13L, HECTD2, RNASEH1, PERP, DEPDC5, SLC8A1, BTF3, HIVEP3, ZKSCAN3, THSD7A, LRRC4C, SEMA4D, BACH2, RBL1,
IPO8, ZNF607, RASSF5, PEA15, GMDS, CCNE1, RIGI, SPARCL1, EPHB6, POLR1A, FBN2, ASPNAT, QRSL1, UNC79, IKZF5, CDC7, SH3RF1, SSX2IP, CACNA1H, CACNA2D1, MON1B, NTRK3, MYO15B, CEP44, CLINT1,
TPM2, ESPL1, PGP, SIN3A, NOP14, SART1, EXOC4, CACNA1E, ZZZ3, UBQLN2, C5orf63, TEX10, SYT14, CDK17, PCDHGA6, MMP14, ENSG00000288725, UQCC1, MCM3, RIMS1, WDR7, GAL3ST3, MAP3K21, NBEAL1, ABHD10,
HIC2, SRRM1, SAMD12, ZNF358, SNX2, WARS1, YLPM1, AASDHPPT, MFN2, ARNT2, CCNT1, ZXDC, MASTL, BAG6, HAPSTR1, SAE1, TK2, COPB2, PCLO, COPG2, MATN2, HEG1, SERTAD4, RPS6KL1, UHRF2,
TASOR2, EP300, FBXO25, PATL1, PTPRN, RPL21, HELZ, PRPF38A, TLE4, TGIF2, RIF1, METAP1, WDR26, ADISSP, SYK, ALDH1L1, MNT, SCN1B, BDP1, SVIL, PSME4, PIP4K2B, LTA4H, MTHFSD, MAPK8,
ZC3H13, B4GALT5, GAS7, ASAP2, DMTF1, PRMT2, ASXL2, RCOR1, ARL5B, AHCTF1, CDK11A, ERCC1, OSBPL9, BMF, ENOSF1, KIAA0825, DUSP5, AACS, TCP1, NWD2, KIF4A, ENSG00000285130, ARHGAP32, AP4B1, GABRB2,
GABARAPL1, ENSG00000285953, TTYH3, UBN2, PHF23, FUBP1, ENSG00000285238, GPHN, HIF1A, AGAP1, OSER1, CTNNAL1, REV3L, HS3ST1, LAMA4, RPS6KA5, SIRT6, PELP1, TRIM39, GOLGB1, EIF4A2, MEX3B, TMEM178A, RASAL2, EIF4ENIF1,
VPS11, FOXK2, CFAP221, SRFBP1, ERLIN1, MYO10, RFWD3, TMUB2, TNPO1, YTHDF2, NELL2, DUSP7, OLFM1, HARBI1, ANP32D, UCHL5, TRHDE, SLC6A1, LRRC28, THAP3, ENSG00000255330, YWHAB, TRIM66, CAND1, CTNND1,
KIF1B, SOCS6, LRCH1, FEN1, TRIM44, SENP6, CPOX, MRPL13, VPS26B, CREB3L1, TEAD1, ZNF160, STK38, TAF5L, EIF2B4, KIF21B, SYPL1, NAMPTP1, BAZ2A, KAT6B, RSPH3, GTF3C1, RALGAPB, EPHX1, DPYSL5,
PCDH17, STT3A, BPNT2, ZCRB1, LNPK, EIF5B, EIF2S2, MBP, WASF1, GLUL, FAM184A, VCPIP1, KIF13A, DNM1, FKBP10, UBE2J2, HPS4, TMEM14A, SP9, RFX3, NFATC3, MARCHF6, BRD7, UNC13C, CCNC,
SNN, P4HA1, ABHD2, ULK2, RFFL, AIF1L, LUZP1, NSMAF, SH2B3, DOLPP1, EMP2, TNFRSF21, MAGOHB, NDUFAF7, EIF3B, SRPK1, NAMPT, H2BC15, GLI3, ZCCHC7, ARMCX5-GPRASP2, FCRL1, LZTR1, VPS35L, ZNF507,
ARL3, CD36, RBFOX2, CTBP2, MAP1LC3A, ZNF512B, CCNG1, MTDH, CPS1, ZNF664, SLC25A33, RBM26, CHLSN, TMEM196, HLA-E, NLK, ZNF566, SOCS4, MYH9, GAN, RBM42, INTS1, TRIP11, ZNF256, ARHGAP21,
ENSG00000256950, DIPK1A, TSPAN18, ZBED3, NIPA2, SFT2D2, FAM199X, VXN, FNDC3A, POLR2A, ARIH2, APOBEC2, SLC35F5, ZBTB9, MRPS31, INO80, MSC, TMEM245, LDLRAD4, MCM6, MARF1, GPR137, LRRC7, EXOC2, FNBP1L,
SESTD1, FBXL4, FBXO31, ZPR1, SLC25A6, DOK4, REV1, NLN, MEX3D, TRIM23, ESR1, CTNNA1, BLVRA, ERBB3, BMP1, SPATA13, DPF1, ENSG00000283228, MRPS2, PPIL4, FZD3, RC3H1, GPR12, SALL2, RNF8,
NR2F1, PPP2R5D, MAN2B2, BRWD3, KCTD12, DNAJC14, HECW2, SNX33, MBD5, HAPLN4, UBE3A, THY1, ABCF2-H2BK1, CDC42EP3, TBC1D20, SLC9D1, ADAMTS19, NFIX, PGAP2, SMURF2, FAM204A, GFRA1, VPS37B, TMEM135, DOCK6,
KIF3C, MLEC, CCDC88A, UBE2H, SPSB1, LRRC42, USP5, IER5L, DTL, CEP83, UBR3, SFPQ, BRF2, SLC30A5, SCN2A, SEMA4A, DCN, RBPJ, PACSIN2, XAB2, STMN2, PNPLA2, CAP2, SLC35F1, DKK1,
PCYOX1, CLEC16A, USP35, SUN1, TAOK2, PLS3, COPS2, DEAF1, PTPA, ZNF557, RASEF, BOD1L1, NAXD, ZUP1, ADM, PDE4B, PLEKHG2, DUSP10, XRCC3, IGF1R, ZNF445, RBM33, MYLK, SCD5, H2BC12,
SEH1L, FTSJ3, BRIP1, SHC4, GOLGA3, CDC27, NPRL3, PSMD2, STARD9, S100A11, RAPGEF4, PEX5L, EFNB2, YPEL3, TXLNA, ARFGAP3, UNC13A, MAP3K3, ARPC1A, ZNF425, PCDH9, GPCPD1, RAP2C, NBEA, TXNDC17,
ROBO2, CCND3, C9orf72, TCF25, POLM, WIPF2, TMEM127, ENSG00000285868, ZNF236, ADIPOR2, RGS7, EIF4B, CMBL, RFT1, PAK1, PASK, BCL11B, PRPSAP2, NCKAP1, TRIM5, MYO9A, GOLPH3L, ROCK2, HDAC6, GNA13,
MID1, H4C16, APOC4-APOC2, MDM2, SCAF8, SLC25A46, SFSWAP, PLXNA2, ATG12, ENSG00000256861, TSPAN6, RNF170, PHTF2, DPP6, RANBP6, MTHFD1, SLC10A7, ENSG00000262526, RYR3, SLC2A13, NEMP1, SYNE2, DYNC1LI2, CHD2, FBRSL1,
PTPRF, ENSG00000285253, TRIM36, UBA6, NSD2, SMG8, HSPA12A, PLBD2, ANK1, CLCN3, KIAA1549L, ZNF777, CCPG1, PPM1L, HS3ST2, SLC35E2B, LEPR, KCNAB2, UHRF1, BTBD9, MOCS2, LMTK2, OXNAD1, EED, GLUD1,
NSF, GRIN2A, MTMR6, DDX17, SLC7A14, SMPD1, CDC42SE2, NSG1, CKMT2, SPTLC1, OGFOD1, DNHD1, TOP3A, RASA4, PIKFYVE, MTR, ZC2HC1A, CRACR2B, RAI14, FUBP3, GSTM4, ERBIN, THUMPD3, ATL2, TMEM120B,
VAMP7, FBXW2, MYBPC3, SALL4, LRP1, GULP1, MRPL15, FBXO46, AP1B1, HYAL1, RANBP2, DST, ANKRD12, PKD1, TSNARE1, NCAM2, PBK, ELOVL5, TNFAIP1, ADCY5, PPP2R5A, ENOPH1, RFX5, RNF20, LARP7,
MFHAS1, SRA1, ATP2B4, HSPD1, CLSTN3, DNAJC13, POLR2B, PALM2AKAP2, SCRN1, CUL3, ACTR2, SLC7A11, CBL, YAP1, NDUFAF4, SNX29, AMFR, FNBP1, CDCA8, FAM135A, RLF, LRIG1, MTRFR, NFX1, MAP2K6,
BAG4, HS3ST3B1, CCDC91, ZC3H4, UBE2B, NR2C1, RORA, IQGAP1, AFF2, AMMECR1L, RPL14, GSTM3, CCDC6, ENSG00000273167, GLE1, VCF1, ATXN7L1, MIA3, PREX2, SACK1E, GJA1, OSBPL11, HDAC8, SLC30A1, TSPYL1,
THSD8, ALG9, ENSG00000289027, MMADHC, GRB10, TERF2, PRKX, PPP6R2, PLK2, ANO6, SEZ6L, STK25, CRAMP1, PRLR, CLSTN2, CLCN7, RBFOX1, PHF20, LRRTM2, CALN1, ABCA13, DYNC2H1, ARPC1B, TSPAN9, APLP2,
RANBP3, PPP5C, PGM3, POLR2J3, ERCC3, ATP8A2, ZNF609, SPRY4, SLC9A6, UNG, XKR6, PARP16, FAM169A, FCHSD2, AKNAD1, TXLNB, CDC37, CHRM1, NHSL1, RNF103-CHMP3, ASCC3, RPP40, GSPT1, ZC3H8, MTURN,
HFM1, ZDHHC2, PTPRG, STYX, ZCCHC2, ATP8B1, PTPRO, MEF2C, SPIRE1, AKAP10, VEZF1, SHROOM2, HENMT1, POLR3A, CNTNAP1, DPY19L4, ZXDB, CSPP1, NFKB1, SS18, MAP2K3, DYNLT1, SRSF11, FYCO1, LDLR,
FZR1, MTX3, ADH5, IMP4, PTK2B, PRKAR1B, SAP30L, DR1, ACAD11, LRRC4, PPWD1, PLAG1, SOBP, CORO1C, RHOQ, CCDC138, MRPL43, DOCK10, SNRPB, C5orf22, LYPD6B, DSCAML1, MAGI2, TMBIM1, ATXN2L,
PPM1D, COMMD8, SLC1A1, ENSG00000282218, RFC1, INCENP, DENND10, AFDN, CHSY1, GPAA1, B3GAT2, MACF1, NDUFS1, CUL1, XRN2, ABCA2, CHTOP, ABCA5, PSMC2, MAGED4B, CPLANE1, HPCAL1, NAP1L1, GOLM2, FAT4,
SDC3, GNG2, MAG, ZNF426, PA2G4, RPIA, CLN8, PDE4DIP, ARL14EP, RNF152, SFMBT1, CMIP, CSRP2, PDZD2, ERCC6, CCNL2, TNRC6B, PRKCB, PTEN, RAB5A, SLC30A7, PARP4, FBN1, NIPSNAP2, RPL34,
KIF5C, DCLK3, UROS, ZBTB16, SNAPIN, IMMP2L, BTBD2, ALG5, CACNB4, WDR44, ZNF8, ZBTB34, CLPB, NFIC, ANKRD52, SUMF2, CACUL1, CLTB, CRACD, TRPC1, MCM3AP, ATP2C1, ARID1B, CYCS, H2BC13,
ATXN7L3, USP54, SYNPR, GBF1, CAVIN2, DLX1, HOXB6, NUP93, RRAGA, HEATR5B, INTS10, CCNK, FGFR1, UBP1, SLMAP, NDRG3, STXBP3, AURKAIP1, CCND1, SEC63, ZFP14, ICMT, SLC26A5, NHP2, CABYR,
SCYL2, SEZ6L2, WWC2, CLASP1, KLF11, RASSF2, SPOCK2, CKB, MAPK1IP1L, CACNB2, GNB1, EIF4E3, SLC7A1, MAP9, XKR4, FBXO41, CRYBG1, RRAGC, NDST3, BTBD3, PIGP, RPL35A, ABRAXAS2, ARHGEF10, VPS53,
ENSG00000255835, RBM7, LRRN1, ESRP1, ACTR8, KCTD16, KLF7, A2M, NOTCH3, SOWAHC, GOLGA7, POLR2E, TRAF5, RWDD2B, EML5, MTREX, TSHZ2, PCDH19, ANKRD27, MAP4K4, NCOA4, CEP350, ICA1L, LEO1, AHCYL2,
CLIC4, MAD2L2, PNRC2, USP7, VTI1A, PTCD3, PAM, TMEM52, PIP4K2A, ATP1B1, C11orf87, KAT8, LMO4, PTCH1, KATNAL1, CUL5, KIF15, MAN1A1, DHCR7, FAT3, CST6, TTLL5, ADAM12, EDIL3, HERC3,
ENSG00000283782, PHRF1, HS6ST3, CTSS, ZNF652, B3GALT1, MBOAT2, ENSG00000273217, HSPA1B, ACSL3, CYP4X1, ATP2B1, KIF5B, EGR3, ST6GAL1, CYBRD1, BRCC3, KPNA1, IRF2, MID1IP1, ZFAND6, HINFP, ATF2, ATP6V1H, HDGFL3,
C6orf120, CCNT2, USP48, SRRM4, PPIP5K1, SPAST, POLR3D, KITLG, JUNB, JDP2, H4C6, FAM219A, UGGT2, EIF2B5, CPED1, COX15, DLG2, ABCD3, PPP1R12B, CDC16, LXN, WSB2, ATR, CNOT4, SEC23B,
P4HA2, GMNN, INO80B-WBP1, GPRASP3, MTF2, COG6, SLC9A8, DLAT, MEA1, ENSG00000125695, PRKAR1A, BTBD1, PTPN9, MBLAC2, KLHDC1, AUTS2, TRIO, ARL15, SPTB, NXN, ZBTB24, AARS1, DIP2B, ZNF280D, COMT,
SMC1A, RAP1GAP2, PDE6D, CEP164, NANS, LRRFIP1, SLC16A7, TMBIM6, VPS4B, GSPT2, ESRP2, ZBTB7A, ZNF34, C19orf12, RUSC2, AK1, WDR1, MEN1, SEC22A, ANK2, NRP1, PFKP, ENSG00000290146, ZNF438, MT-CO3,
KCTD6, HECTD1, IFT22, SHROOM3, TMC7, ARF6, RHOBTB3, STX7, DNAJA1, TMOD2, RGPD8, PFN2, PLAGL1, PEX5, ADCY3, DNM3, LTBP4, NDUFV1, DNAAF5, NOTCH2NLB, ZNF610, ILF3, MLLT3, RPS6KA3, HLA-A,
DDX3Y, RALGAPA1, TIPARP, MTERF3, EEF1D, SLF2, USP46, HERPUD1, PRAG1, SPOPL, GABRA4, C9orf78, RSBN1L, TMEM132B, ATM, SNX17, ACTN2, UFM1, WASHC5, NLRC5, PCBP2, ATP1A3, PIK3C2B, PSD3, GPLD1,
CILK1, ARMCX6, DENND11, DYNLT3, UBA1, RB1CC1, S100B, ZNF3, RPS6KB1, TENT4A, AOPEP, ENSG00000259529, CSDC2, CSRNP3, SZT2, TRAPPC1, DGKQ, SIAH2, SOX4, SSBP3, FAM13C, PNPLA8, PAPSS1, CDH6, SENP7,
SUGT1, ID4, ADRB1, CHD6, MAML2, TMPPE, FGF14, RAB3GAP1, DLGAP4, DDX60, UCK2, PRKD3, TTBK2, USP45, SOCS5, ZNF518B, MON2, PCM1, USP1, TBC1D10A, VPS50, CLSTN1, GTF2H1, TMEM59, BUB3,
MBNL2, ZCCHC14, GPD1L, POMT2, NELL1, RNF169, TTPAL, SALL3, PRUNE1, SH3KBP1, DYNC2LI1, MPHOSPH8, SLC44A2, AFF4, SLC1A6, DCTN2, FBXO8, TAX1BP1, NR6A1, PSMD1, ATP6AP1, XPO1, LIN52, TMEM164, TNFRSF10B,
SEC61B, MVB12B, CNNM1, BNIP3L, GRPEL1, PRKCA, ENSG00000258465, PDE1A, EPDR1, C2orf76, NUDT10, SPAG5, CDS1, WNK2, TRMT13, LAMB1, HS6ST2, TBC1D19, RNASEH2A, JMJD4, IFNAR1, FOXO1, PLPPR5, PDE7A, NDUFAF6,
POP4, CEP85L, HK1, FEZ2, CLCF1, ENSG00000288000, BMP2K, ANGPTL2, ATP6V1A, ZNF423, TNR, ENSG00000284461, EIF2S1, RAB30, SLC5A3, SART3, ETV3, BCL2, NDRG4, WDFY1, UBE2W, GLYR1, KCNK6, ERMP1, TLN2,
DDX24, COLGALT1, HSPA4L, NUAK1, MTMR12, BCAS4, MINDY2, PARP8, RAB21, RHOBTB1, CELSR2, SRL, SNAPC5, DCUN1D4, DGAT2, RSPO3, NATD1, GPSM2, ENSG00000289282, RTF2, ZNF644, TMEM121, DCX, CMYA5, TGFBRAP1,
CDC5L, ENSG00000285791, PLOD1, BLM, CARD11, ZRANB1, ITGA1, PI15, SRSF9, GALNT1, SERBP1, BPTF, RNF24, SERPINB6, KLHL3, SCNN1A, KLF12, BMERB1, CRYM, ZNF592, UAP1, HYOU1, GPR157, CHCHD2, BNIP2,
SYNE3, MAPK8IP3, MAST2, RBBP6, SRP72, UBA2, RBM18, MEIS2, KIAA0319L, SORT1, TINAG, DOP1B, CCDC28A, PACS1, H2BC3, MAGEH1, NRG3, SRSF2, WNT5A, HAT1, DIABLO, TMTC2, KALRN, SPG11, POLR2D,
NDFIP2, SV2B, NPEPPS, KDM7A, R3HDM1, FRY, GALNT13, ADCY9, MYO5C, SLC16A14, BRINP1, CHD4, JADE2, MRPS30, CCNY, NAV1, MCC, SORD, DNTTIP2, NCAPD2, RHOB, KMT5A, USP2, DCBLD2, BAHCC1,
DIS3L2, ENSG00000283321, DCLK1, AHDC1, RETREG1, GLIPR1, ACIN1, ENSG00000257065, SLC45A3, INTS11, WDR70, BKGD, PRKAR2B, TULP4, ZNF608, ACTR1A, UBXN7, ATAD1, KIAA1549, HECW1, ANKRD44, ADAM9, GMPS, TRAPPC11, ANK3,
STXBP6, BMS1, CHST3, LNPEP, DBN1, ENSG00000288674, IGSF3, MAN2A1, FAM107B, APLP1, ZHX3, CNKSR2, AKAP8L, EFTUD2, IER5, ABHD12, ELF1, KCNA3, STAU1, ANKRD2, STEAP3, HP1BP3, ERCC8, PGBD4, MAP2K1

microRNA: hsa-miR-218-5p
